site-specific DNA-methyltransferase (adenine-specific) activity
Homo sapiens, Gene Ontology annotations

Catalysis of the reaction: S-adenosyl-L-methionine + DNA adenine = S-adenosyl-L-homocysteine + DNA 6-methylaminopurine.

Identifier: GO:0009007
Parent terms: is a S-adenosylmethionine-dependent methyltransferase activity; is a DNA-methyltransferase activity
Aspect: molecular function
Evidence codes: IBA biological aspect of ancestor; IDA direct assay; IEA electronic annotation

Genes annotated directly (2):
- HEMK2 (HemK methyltransferase 2, ETF1 glutamine and histone H4 lysine): enables, IDA PMID:30017583
- METTL4 (methyltransferase 4, N6-adenosine): enables, IDA PMID:32183942; IEA; IBA

Shown not to apply (1):
- HEMK2 : enables, IDA PMID:30392959; IDA PMID:31632689; IDA PMID:31636962
